phenylalanine 4-monooxygenase activity
Drosophila melanogaster, Gene Ontology annotations

Catalysis of the reaction: L-phenylalanine + tetrahydrobiopterin + O2 = L-tyrosine + 4-alpha-hydroxytetrahydrobiopterin.

Identifier: GO:0004505
Synonyms: phenylalanine hydroxylase activity
Parent terms: is a oxidoreductase activity, acting on paired donors, with incorporation or reduction of molecular oxygen, reduced pteridine as one donor, and incorporation of one atom of oxygen
Aspect: molecular function
Evidence codes: IBA biological aspect of ancestor; IDA direct assay; IEA electronic annotation; IMP mutant phenotype

Genes annotated directly (2):
- Hn (Henna): enables, IDA; IDA PMID:1371286; IMP PMID:1417795; IDA PMID:15480914; 3 more
- Trhn (Tryptophan hydroxylase neuronal): enables, IDA PMID:15822093
